# frontotemporal dementia and/or amyotrophic lateral sclerosis 2

Organism: Rattus norvegicus
Source: Rat Genome Database disease ontology annotations
Evidence codes: ISO sequence orthology

An amyotrophic lateral sclerosis that has material basis in mutation in the CHCHD10 gene on chromosome 22. It is characterized by adult onset of either frontotemporal dementia and/or amyotrophic lateral sclerosis.

Genes annotated directly (1):
- Chchd10 (coiled-coil-helix-coiled-coil-helix domain containing 10): ISO from OMIM; ISO from ClinVar PMID:17576681

Identifier: DOID:0060214
Synonyms: FTDALS2
Parent terms: is a Frontotemporal Dementia and/or Amyotrophic Lateral Sclerosis
